Gene list: example
Species: Homo sapiens
Database: Harmonizome dataset GeneRIF Biological Term Annotations
Set type: biological term
Association: gene-biological term associations from literature-supported statements describing functions of genes
Measurement: association by literature curation

Genes (154):
ACTG2, ADORA2A, AFP, AGO3, AIP, AKT1, ANPEP, APEX1, APOE, CBS, CD40, CD9, CDC25A, CDH1, CETP, CHRNA3, CHRNA4, COL1A1, COL1A2, CRTC1, CRYAB, CRYGD, CTAG1B, CXCL8, CXCR4,
CYBB, CYP11A1, DCAF1, DDC, DDX42, DHX9, DLEU1, DLEU2, DLG2, DMD, DRD3, DYNC1I1, EPHX2, F2, F5, FAS, FCGR2A, FGB, FLT3, FMR1, FN1, FOS, FOSL1, FOXP2, FUT2,
FUT7, GABRB2, GPLD1, HHEX, HLA-A, HLA-F, HLTF, HNF4A, HNRNPK, HRAS, HTR1A, IRF3, IRF4, ITGAL, ITLN1, JAK2, KCNH2, KCNIP3, KCNQ2, KIFC3, KPNA7, LAMA5, LILRB1, MAML2, MAVS,
MC4R, MDM2, MECOM, MECP2, MIRLET7A3, MMP7, MS4A1, MSMB, MTHFR, MTOR, MYCN, MYH11, MYLIP, NCOA4, NECTIN4, NEK2, NOTCH1, NOX4, NPC1, NPHP4, NRAS, PALB2, PANK2, PAX9, PCOLCE,
PDCD10, PDGFRA, PHOX2A, PIPSL, PITX2, PLA2G2A, PLEKHF2, POU1F1, PSIP1, PTCH1, PTEN, PTK2, RAB6C, REG3G, RELA, RGS4, RHAG, RUNX1, SALL4, SDHA, SDHB, SENP2, SERPINI1, SFN, SH3BGRL,
SHH, SLC12A1, SLC22A5, SLC44A1, SLC6A1, SLC6A3, SLC8A3, SLITRK1, SPATA16, SULT1E1, TERF2, TGFB1, TH, THRB, TLR4, TNF, TNFRSF11A, TNFSF11, TP53, TXNL1, UNG, USP17L2, USP19, VCX3A, VEGFA,
VSTM2L, VSX1, WT1, YARS2
